Organism: Danio rerio
Source: FishEnrichr library GO Biological Process GeneRIF Predicted zscore
Set type: genes predicted for the term from their co-expression with genes already linked to it

Genes (82):
sparc, dpt, cxcl18b, notch3, wls, tjp2b, pard6gb, amotl2a, jag1b, mdka, mmp14b, dusp6, crip2, ephb4b, cdh2, foxc1b, akt2, kank3, wnt5b, pax6a, selenon, scinla, grhl1, kita, fosl2,
flt4, mmp14a, mmp15a, ackr3b, kdrl, stra6, fn1a, canx, cdh5, spry4, gadd45ab, fosab, tcf7l1a, fermt2, hapln1a, itgb1a, sox18, foxq1a, foxq1b, il6st, tcf21, col1a1b, jdp2b, vegfaa, klf6a,
creb3l2, pax9, cd2ap, frem1b, pmelb, loxl3b, lamb1a, ltbp3, fbn3, ednraa, angptl1a, egfl7, gpc4, prkar1aa, ccdc80, tie1, yap1, gas6, adgra2, fn1b, mmp2, cdon, net1, igf2b, ctsk,
pdgfrb, sdc4, socs3a, krt8, egr1, gna12a, lum

Set: endocardium development (GO:0003157)
